Organism: Mus musculus
Source: miEAA, miRPathDB GO Biological process mature

microRNAs (1):
mmu-miR-1a-3p

microRNA set: positive regulation of apoptotic signaling pathway
